mesenchyme migration (GO:0090131)
Danio rerio, FishEnrichr library GO Biological Process GeneRIF

Set type: genes linked to the term through PubMed papers that mention both

Genes (9):
etsrp efnb1 sema3d sb:eu779 apela nrp1a plxnd1 cxcr4a vegfaa
